Organism: Drosophila melanogaster
Source: Alliance of Genome Resources disease annotations
Evidence codes: IEA electronic annotation

Associated genes (1):
- sd (scalloped): implicated via orthology, IEA based on TEAD1 (Hsa)

Disease: Sveinsson chorioretinal atrophy
An eye disease characterized by presence in the fundus of progressive bilateral retinal and choroidal atrophy leading to central vision loss that has material basis in heterozygous mutation in TEAD1 on 11p15.3.
Identifier: DOID:0111228
Synonyms: AA; atrophia areata; helicoidal peripapillary chorioretinal degeneration; helicoid peripapillary chorioretinal degeneration; HPCD; peripapillary chorioretinal degeneration, Icelandic type
Parent terms: is a corneal dystrophy; is a retinal degeneration
